Organism: Homo sapiens
Source: Harmonizome dataset HMDB Metabolites of Enzymes
Set type: metabolite
Association: protein-metabolite associations by manual literature curation
Measurement: association by literature curation

Genes (120):
AGK AKAP13 ARAF ARHGAP29 ARHGAP45 ARHGEF2 ARHGEF28 AWAT1 AWAT2 BRAF CDC42BPA CDC42BPB CDC42BPG CDIPT CDS1 CDS2 CEL CHN1 CHN2 CHPT1 CIT DAGLA DAGLB DEF8 DGAT1
DGAT2 DGAT2L6 DGKA DGKB DGKD DGKE DGKG DGKH DGKI DGKK DGKQ DGKZ GAL3ST1 GMIP KSR1 KSR2 LIPC LIPE LIPF LIPG LPL MOGAT1 MOGAT2 MOGAT3 MYO9A
MYO9B PCYT1A PDZD8 PGS1 PITPNM1 PLCB1 PLCB2 PLCB3 PLCB4 PLCD1 PLCD3 PLCD4 PLCE1 PLCG1 PLCG2 PLCH1 PLCH2 PLCZ1 PLEKHM1 PLEKHM1P1 PLEKHM3 PLPP1 PLPP2 PLPP3 PNLIP
PNLIPRP1 PNLIPRP2 PNLIPRP3 PNPLA2 PNPLA3 PNPLA4 PRKCA PRKCB PRKCD PRKCE PRKCG PRKCH PRKCI PRKCQ PRKCZ PRKD1 PRKD2 PRKD3 RACGAP1 RAF1 RAPGEF2 RASGRP1 RASGRP2 RASGRP3 RASGRP4
RASSF1 RASSF5 ROCK1 ROCK2 SGMS1 SGMS2 SNTG1 STAC STAC2 STAC3 TNS2 TRPC3 TRPC6 TRPC7 UNC13A UNC13B UNC13C VAV1 VAV2 VAV3

Set: DG(22:4(7Z,10Z,13Z,16Z)/22:6(4Z,7Z,10Z,13Z,16Z,19Z)/0:0)
Link: http://www.hmdb.ca/metabolites/HMDB07701
